GAD Gene-Disease Associations
Organism: Homo sapiens
Source: Harmonizome
Gene-disease associations curated from genetic association studies

PPARG (dental plaque; periodontitis; pregnancy complications; premature birth; disease cluster belonging to disease group infection (Genetic Association Database))
TGFB1 (apoplexy; brain ischemia; dementia, vascular; stroke; disease cluster belonging to disease group cardiovascular (Genetic Association Database))
FOXE3 (aphakia; eye abnormalities; microphthalmos; disease cluster belonging to disease group vision (Genetic Association Database))
LEPR (diabetes, type 2; weight loss; weight gain; disease cluster belonging to disease group metabolic (Genetic Association Database))
HTR2A, HTR2C, SLC6A4 (alzheimer's disease; anxiety disorder; depression; psychoses; aggressive behavior; disease cluster belonging to disease group neurological (Genetic Association Database))
MTHFR (cardiovascular diseases; chronic renal failure; hyperhomocysteinemia; kidney failure, chronic; disease cluster belonging to disease group cardiovascular (Genetic Association Database))
NOD2 (crohn disease; sarcoidosis; disease cluster belonging to disease group immune (Genetic Association Database))
ALPL, CUBN, FUT2, PRICKLE2, TCN1 (folate pathway vitamin levels; disease cluster belonging to disease group metabolic (Genetic Association Database))
PON1 (agricultural workers' diseases; dna damage; substance-related disorders; disease cluster belonging to disease group unknown (Genetic Association Database))
PSCA (adenocarcinoma; neoplasms; stomach neoplasms; disease cluster belonging to disease group cancer (Genetic Association Database))
NPC1 (coronary artery disease; coronary disease; coronary heart disease; disease cluster belonging to disease group cardiovascular (Genetic Association Database))
GDAP1 (autosomal recessive charcot-marie-tooth disease; disease cluster belonging to disease group neurological (Genetic Association Database))
RNR2 (migraine disorders; syndrome; vomiting; disease cluster belonging to disease group neurological (Genetic Association Database))
NCOA3, VDR (quantitative calcaneal ultrasound; disease cluster belonging to disease group other (Genetic Association Database))
GBA1 (lewy body disease; parkinson disease; disease cluster belonging to disease group neurological (Genetic Association Database))
ACE, AGT, AGTR1 (fibromuscular dysplasia; hypertension; renal artery obstruction; disease cluster belonging to disease group unknown (Genetic Association Database))
ACE, NOD2, VDR (cardiovascular diseases; neoplasms; disease cluster belonging to disease group cardiovascular (Genetic Association Database))
CYP2B6, CYP2C19 (mephobarbital metabolism; disease cluster belonging to disease group pharmacogenomic (Genetic Association Database))
BAX (lymphocytic leukemia; disease cluster belonging to disease group cancer (Genetic Association Database))
BRAF, KRAS (adenocarcinoma; endometrial neoplasms; microsatellite instability; neoplasm invasiveness; disease cluster belonging to disease group cancer (Genetic Association Database))
PPARG, PTGS2 (adenocarcinoma; dyspepsia; helicobacter infections; peptic ulcer; stomach neoplasms; disease cluster belonging to disease group cancer (Genetic Association Database))
MT-TL1 (diabetes mellitus; glucose intolerance; muscular diseases; disease cluster belonging to disease group metabolic (Genetic Association Database))
PGC (gastric body ulcer; disease cluster belonging to disease group other (Genetic Association Database))
MTHFR (coronary disease; coronary heart disease; thromboembolism; disease cluster belonging to disease group cardiovascular (Genetic Association Database))
APOE, CYP2D6 (disorder of muscle, unspec; hypercholesterolemia; muscular diseases; disease cluster belonging to disease group unknown (Genetic Association Database))
FGB (nephropathy in other diseases; peripheral vascular disease; disease cluster belonging to disease group renal (Genetic Association Database))
MBL2 (burkholderia infections; cystic fibrosis; pseudomonas infections; disease cluster belonging to disease group unknown (Genetic Association Database))
COMT (digeorge syndrome; memory disorders; pharyngeal pouch; syndrome; disease cluster belonging to disease group unknown (Genetic Association Database))
CCR2, CCR5, CXCL12 (hiv; myocardial infarction; disease cluster belonging to disease group infection (Genetic Association Database))
CYP1A2, CYP2C19, CYP2C9 (arthritis, rheumatoid; diarrhea; nausea; pruritus; vomiting; disease cluster belonging to disease group immune (Genetic Association Database))
